Organism: Danio rerio
Source: Gene Ontology annotations
Aspect: biological process
Evidence codes: IMP mutant phenotype

Genes annotated directly (1):
- epha4a (eph receptor A4a): acts upstream of or within, IMP PMID:15797022

Further genes annotated to more specific terms (16):
bncr izumo1 prf1.5 prf1.7 si:zfos-1505d6.3 spaca6 tmem81 zp2.1 zp2.3 zp2.5 zp2.6 zp3.1 zp3.2 zp3a.1 zp3c zp3d.2

GO term: cell-cell recognition
Cell recognition between cells. May involve the formation of specialized cell junctions.
Identifier: GO:0009988
Parent terms: is a cell recognition
Child terms with annotated genes: immunological synapse formation (2); sperm-egg recognition (14)
